# GO0016568 chromatin modification

Organism: Mus musculus
Source: miEAA, miRWalk GO mature

microRNAs (50):
- mmu-miR-26a-5p
- mmu-mir-137
- mmu-miR-19b-3p
- mmu-miR-335-5p
- mmu-miR-181a-5p
- mmu-miR-124-3p
- mmu-mir-10a
- mmu-miR-155-5p
- mmu-miR-9-5p
- mmu-miR-214-3p
- mmu-mir-100
- mmu-miR-223-3p
- mmu-miR-758-3p
- mmu-miR-125a-5p
- mmu-miR-339-5p
- mmu-miR-132-3p
- mmu-miR-133a-3p
- mmu-miR-29a-3p
- mmu-miR-136-5p
- mmu-miR-7b-5p
- mmu-miR-125b-5p
- mmu-miR-200b-3p
- mmu-miR-138-5p
- mmu-miR-181b-5p
- mmu-miR-137-3p
- mmu-miR-148a-3p
- mmu-mir-132
- mmu-miR-10a-5p
- mmu-miR-185-5p
- mmu-miR-15a-5p
- mmu-miR-425-5p
- mmu-miR-301b-3p
- mmu-miR-297a-5p
- mmu-miR-362-5p
- mmu-miR-30e-5p
- mmu-miR-122-5p
- mmu-let-7b-5p
- mmu-miR-206-3p
- mmu-miR-24-3p
- mmu-miR-149-5p
- mmu-miR-17-5p
- mmu-miR-340-5p
- mmu-miR-1a-3p
- mmu-miR-34b-5p
- mmu-miR-140-5p
- mmu-miR-709
- mmu-miR-324-3p
- mmu-miR-375-3p
- mmu-miR-29b-3p
- mmu-miR-541-5p
